Organism: Homo sapiens
Source: ChEA3 tissue library, adipose
Content: genes co-expressed with the factor in samples of this tissue

Co-expressed genes (300):
HIVEP1 AGO2 MACF1 SCAF8 HDAC4 NFAT5 KMT2A SPEN JMJD1C EP300 MIDEAS KMT2C HERC2 AKAP13 ACOT11 SMG1 ZNF407 KAT6A BIRC6 ALMS1 HIPK1 CDK12 APC ZNF141 CDC42BPA
CHD6 HUWE1 ASH1L NIN INO80D TSC22D2 CNOT1 MAGI2 NF1 SIK3 HECTD4 BAZ2B MYCBP2 TREH HELZ USP9X GPATCH2L PTPN14 MED13 ASAP2 HMBOX1 DIP2C-AS1 HERC1 SBF2 BDP1
KAT6B UBR4 WDFY3 LRRC37A4P TAF1 SNX29 AFF4 GIGYF2 SMG1P1 TULP4 VPS13B DNM1P51 RP11-646I6.3 NIPBL IGFL4 MBD5 CEP104 RP11-274B21.1 KMT2E GOLGA2P5 RNF213 PEAK1 KCNV1 ZNF609 DPY19L2P2
MED13L VPS13D ERC1 ZNF236 ZNF264 YLPM1 ZNF611 SLC12A6 SMCR8 KDM5A TET2 TUT4 ZBED6 ARID2 TCF20 CTD-2554C21.2 HSD17B2 STK4 ARID1A ZNF814 NBEA AGO3 NOTCH2NLA SCG3 DST
AGAP1 SON ATXN7 RP5-1063M23.3 RP11-124L9.2 MPV17L UTRN CEP152 ZNF891 RP11-484L7.2 RP11-453N18.1 CREBBP ANKRD17 EPC1 PFN1P2 AAK1 ZNF460 BMS1P1 USF3 NBPF9 ZNF442 ERVW-1 USP34 DLEU1 TTN
STARD13 SLC22A25 TCAF2 BRAF BCOR LARGE1 PLEKHM3 ICE1 NCOR1 RANBP2 WNK1 CPLANE1 KIF1B CUBN LCOR DDHD1 ATAD2B RDH16 ZNF808 ARHGAP26 MCPH1 KANSL1 LPP ZNF81 MAML2
PRDM2 ABL2 CHD1 BPTF SSTR2 ZKSCAN1 DOCK1 TRRAP GADL1 BTBD7 BRD10 TPH2 HOOK3 PER2 ZNF462 ALG11 BOD1L1 C12orf60 DYNC1H1 CCDC85C SPTLC3 PHF3 ADAM32 EML6 RP11-9J18.1
CNOT4 ZC3H6 FAM193A CCDC171 UBR5 DNMBP ATP11A PRRC2C PPP2R2B RPRD2 CCDC148 MCM9 RP11-308D16.2 ARFGEF1 TPR ETF1P2 AKAP11 SETD5 SPDYE5 CCDC30 ATXN1 ZNF675 USP31 AC007040.11 USP54
RELL1 BACH2 ERCC6L2 CHP2 ZNF708 CEP350 CATSPERB TIGD1 ZNF91 SPATA31G1 DLC1 OTUD4 REL GTF2IP12 SIN3A RP11-536C10.3 EMSY PUS7L ZNF470 TET3 UHRF2P1 SLFN12L VPS13A ASXL2 SMG1P3
SETX INSL6 ZNF562 QSER1 PCM1 MDN1 CARINH ABI2 ADRA1A SRGAP2 RP1-76C18.1 AC008072.1 AC156455.2 SLC24A1 NRDE2 ZNF292 ERVFRD-1 KNOP1P2 SYNE3 TNRC6B CNKSR3 CBX5 BRWD3 ZNF471 FCRL5
FBXL2 AKAP9 SYNE2 CCSER1 PCNT PCDHB13 ZNF773 TAOK1 RP11-254B13.4 KIF2A ACSM2A SCAPER TIMM23B MTRFR BLTP1 EDRF1 ERBIN KIAA0825 RAB21 KMT2D FOXP1 SUMO2P8 GOLGA2P11 GANC LETM2
RGPD5 CLIP1 NBEAL1 WHAMMP3 NPAT CFL1P1 NUP153 CLASP1 BEAN1 GOLGB1 C4BPB NHSL2 ARID1B ZFYVE26 KRT18P57 RAPGEF6 DNAH11 XRCC2 KIAA2012 KIF27 CLOCK SMG1P2 SZT2 MDM4 EPG5

Transcription factor: HIVEP2 (HIVEP zinc finger 2)
